Organism: Candida albicans SC5314
Source: Gene Ontology annotations
Aspect: biological process
Evidence codes: IBA biological aspect of ancestor; IEA electronic annotation

Genes annotated directly (3):
- CAALFM_C700130WA (tRNA-specific adenosine deaminase): acts upstream of or within, IEA
- CAALFM_C201510CA (tRNA(adenine34) deaminase): involved in, IBA
- CAALFM_C108140WA (uncharacterized protein): acts upstream of or within, IEA

GO term: tRNA wobble adenosine to inosine editing
The process in which an adenosine at position 34 of a tRNA is post-transcriptionally converted to inosine. The wobble nucleoside of the tRNA sequence  (position 34) corresponds to the first position of the anticodon.
Identifier: GO:0002100
Parent terms: is a tRNA wobble base modification; is a adenosine to inosine editing
